GTP metabolic process
Canis lupus familiaris, Gene Ontology annotations

The chemical reactions and pathways involving GTP, guanosine triphosphate.

Identifier: GO:0046039
Synonyms: GTP metabolism
Parent terms: is a nucleoside triphosphate metabolic process; is a purine ribonucleotide metabolic process; is a purine ribonucleoside triphosphate metabolic process
Child terms with annotated genes: GTP biosynthetic process (15)
Aspect: biological process
Evidence codes: IEA electronic annotation; ISS sequence or structural similarity

Genes annotated directly (1):
- RAN (RAN, member RAS oncogene family): involved in, ISS

Genes annotated directly: involved in, IEA (9):
- AK3 (adenylate kinase 3)
- AK4 (adenylate kinase 4)
- EFL1 (elongation factor like GTPase 1)
- ENTPD7 (ectonucleoside triphosphate diphosphohydrolase 7)
- GIMAP7 (GTPase, IMAP family member 7)
- GNAI3 (G protein subunit alpha i3)
- LOC102157398 (GTP:AMP phosphotransferase AK3, mitochondrial-like)
- LRRK2 (leucine rich repeat kinase 2)
- MFN1 (mitofusin 1)

Further genes annotated to more specific terms (15):
IMPDH1 NME4 A0A8I3PX73 NME2 IMPDH2 NME1 LOC102155863 LOC483943 LOC102151128 NME7 NME9 NME5 LOC102156116 NME6 A0A8I3NY31
